# mitochondrial creatine kinase complex

Organism: Homo sapiens
Source: Harmonizome dataset COMPARTMENTS Text-mining Protein Localization Evidence Scores
Set type: cellular component
Association: protein-cellular component associations from automated text-mining of biomedical literature
Measurement: association by text-mining

An octomeric protein complex having creatine kinase activity. (Gene Ontology, GO_0002187)

Genes (65):
- CKMT2 (creatine kinase, mitochondrial 2)
- CKMT1B (creatine kinase, mitochondrial 1B)
- CKM (creatine kinase, M-type)
- CKMT1A (creatine kinase, mitochondrial 1A)
- CKB (creatine kinase B)
- HK1 (hexokinase 1)
- PKLR (pyruvate kinase L/R)
- PKM (pyruvate kinase M1/2)
- NME4 (NME/NM23 nucleoside diphosphate kinase 4)
- RCSD1 (RCSD domain containing 1)
- ASB9 (ankyrin repeat and SOCS box containing 9)
- CS (citrate synthase)
- CACTIN (cactin, spliceosome C complex subunit)
- MDH2 (malate dehydrogenase 2)
- LARGE2 (LARGE xylosyl- and glucuronyltransferase 2)
- RPL37 (ribosomal protein L37)
- GK (glycerol kinase)
- RARS2 (arginyl-tRNA synthetase 2, mitochondrial)
- IMMT (inner membrane mitochondrial protein)
- MYL11 (myosin light chain 11)
- GATM (glycine amidinotransferase)
- SMS (spermine synthase)
- MDH1 (malate dehydrogenase 1)
- DNAH8 (dynein axonemal heavy chain 8)
- SMOX (spermine oxidase)
- CPA6 (carboxypeptidase A6)
- CDIPT (CDP-diacylglycerol--inositol 3-phosphatidyltransferase)
- FXYD3 (FXYD domain containing ion transport regulator 3)
- AK1 (adenylate kinase 1)
- PPP3CA (protein phosphatase 3 catalytic subunit alpha)
- MYL12B (myosin light chain 12B)
- CFD (complement factor D)
- DTNB (dystrobrevin beta)
- CPB1 (carboxypeptidase B1)
- HSPA9 (heat shock protein family A (Hsp70) member 9)
- UCHL3 (ubiquitin C-terminal hydrolase L3)
- GPD2 (glycerol-3-phosphate dehydrogenase 2)
- ATP5PO (ATP synthase peripheral stalk subunit OSCP)
- HSD17B10 (hydroxysteroid 17-beta dehydrogenase 10)
- KRT3 (keratin 3)
- SERPINB6 (serpin family B member 6)
- ACAA2 (acetyl-CoA acyltransferase 2)
- ALDH3A2 (aldehyde dehydrogenase 3 family member A2)
- SAT1 (spermidine/spermine N1-acetyltransferase 1)
- SOD2 (superoxide dismutase 2)
- AK2 (adenylate kinase 2)
- AMPD1 (adenosine monophosphate deaminase 1)
- ALDOA (aldolase, fructose-bisphosphate A)
- GLUD1 (glutamate dehydrogenase 1)
- ZFPM1 (zinc finger protein, FOG family member 1)
- COL4A1 (collagen type IV alpha 1 chain)
- MEF2A (myocyte enhancer factor 2A)
- MLX (MAX dimerization protein MLX)
- CAT (catalase)
- GLO1 (glyoxalase I)
- PFKM (phosphofructokinase, muscle)
- RAPSN (receptor associated protein of the synapse)
- GAPDH (glyceraldehyde-3-phosphate dehydrogenase)
- ACAA1 (acetyl-CoA acyltransferase 1)
- CASQ1 (calsequestrin 1)
- CASQ2 (calsequestrin 2)
- UBE2N (ubiquitin conjugating enzyme E2 N)
- TKT (transketolase)
- CISH (cytokine inducible SH2 containing protein)
- MMP11 (matrix metallopeptidase 11)
